cholesterol import
Macaca mulatta, Gene Ontology annotations

The directed movement of cholesterol into a cell or organelle.

Identifier: GO:0070508
Synonyms: cholesterol uptake
Parent terms: is a cholesterol transport
Aspect: biological process
Evidence codes: IBA biological aspect of ancestor; IEA electronic annotation

Genes annotated directly (6):
- APOA1 (apolipoprotein A1): involved in, IEA
- CD36 (CD36 molecule): involved in, IEA
- LDLR (low density lipoprotein receptor): involved in, IEA
- SCARB1 (scavenger receptor class B member 1): involved in, IEA; IBA
- STARD4 (StAR related lipid transfer domain containing 4): involved in, IBA; IEA
- STARD5 (StAR related lipid transfer domain containing 5): involved in, IBA; IEA
